Organism: Mus musculus
Source: Gene Ontology annotations
Aspect: molecular function
Evidence codes: EXP inferred from experiment; IEA electronic annotation; ISO sequence orthology; ISS sequence or structural similarity

Genes annotated directly (6):
- Ash1l (ASH1 like histone lysine methyltransferase): enables, EXP PMID:22939622; IEA
- Ehmt1 (euchromatic histone methyltransferase 1): enables, EXP PMID:15774718; IEA; ISO
- Ehmt2 (euchromatic histone lysine N-methyltransferase 2): enables, EXP PMID:11316813; EXP PMID:15774718; IEA; ISO
- Mecom (MDS1 and EVI1 complex locus): enables, EXP PMID:22939622; IEA
- Prdm16 (PR domain containing 16): enables, EXP PMID:22939622; IEA
- Setdb1 (SET domain, bifurcated 1): enables, ISS; IEA; ISO

GO term: histone H3K9 monomethyltransferase activity
Catalysis of the reaction: L-lysyl9-[histone H3] + S-adenosyl-L-methionine = H+ + N6-methyl-L-lysyl9-[histone H3] + S-adenosyl-L-homocysteine. This reaction is the addition of a methyl group to the unmethylated lysine residue at position 9 of histone H3, producing histone H3K9me.
Identifier: GO:0140948
Synonyms: histone H3K9 monomethylase activity; histone lysine N-monomethyltransferase activity (H3-K9 specific)
Parent terms: is a histone H3K9 methyltransferase activity
